Organism: Mus musculus
Source: Rat Genome Database disease ontology annotations
Evidence codes: IAGP association of genotype and phenotype; IMP mutant phenotype; ISO sequence orthology

Genes annotated directly (16):
- Il7 (interleukin 7): ISO PMID:20618701
- Il15 (interleukin 15): ISO PMID:20618701
- Cd40lg (CD40 ligand): ISO PMID:20618701
- Il19 (interleukin 19): ISO PMID:20618701
- Il16 (interleukin 16): ISO PMID:20618701
- Pon1 (paraoxonase 1): ISO from CTD PMID:19003935
- Cd80 (CD80 antigen): ISO PMID:10657664
- Il24 (interleukin 24): ISO PMID:20618701
- Ren1 (renin 1 structural): treatment, IMP PMID:31333451
- Cd1d1 (CD1d1 antigen): ameliorates, IMP PMID:23586756
- Il17a (interleukin 17A): ISO PMID:21826658
- Dspp (dentin sialophosphoprotein): IAGP from MouseDO
- Il6 (interleukin 6): ISO PMID:19017034 | severity, ISO PMID:17286759
- Ctsc (cathepsin C): ISO from CTD PMID:10662807
- Il21 (interleukin 21): ISO PMID:20618701
- Brinp3 (bone morphogenetic protein/retinoic acid inducible neural specific 3): ISO PMID:25887438

Further genes annotated to more specific terms (199):
Abca5, Abcc9, Ace2, Acp5, Adnp, Adrb1, Ager, Agtr1a, Agtr2, Alpl, Antxr2, Apc, App, Ash1l, Atm, Atp13a2, Atp6v1b2, Auts2, Brca2, C1rb, C1s1, Cbl, Ccl2, Ccl7, Ccr1,
Ccr2, Ccr3, Cd14, Cd274, Cdh1, Cdkn2a, Chek2, Chmp2b, Ciita, Cldn1, Cnot1, Coasy, Col11a1, Col1a1, Col2a1, Col5a1, Col9a1, Col9a3, Crp, Ctsk, Cx3cl1, Cxcl12, Cxcl2, Cxcl3, Cxcr2,
Cxcr4, Cyp1a1, Dab2ip, Deaf1, Des, Dmd, Dok7, Dsc1, Dsg1a, Dync2i1, Eef2, Elane, Erf, Esr1, Etfdh, Ext2, Fbn1, Fermt1, Fgf2, Fgf7, Flna, Fmod, Fpr1, Galnt13, Gc,
Gfap, Ggt1, Gli3, Gnrh1, Gstm1, Gstt1, Hmgb1, Ifngr1, Il10, Il1a, Il1b, Il1r2, Il1rl1, Il1rn, Il2, Il33, Itgav, Itgb2, Jak1, Kcnh1, Kcnk1, Kcnk4, Kcnn3, Kdm5c, Kmt2a,
Lbp, Ltbp4, Ltc4s, Man1b1, Mars1, Mas1, Mc4r, Med13, Met, Mir143, Mir155, Mks1, Mmachc, Mme, Mmp13, Mmp1a, Mmp1b, Mmp2, Mmp3, Mmp9, Mpv17, Mrpl3, mt-Nd4, mt-Ta, mt-Tv,
Myh11, Mylk, Nadk2, Nampt, Nes, Nf1, Nono, Nsd1, Ntrk1, Oscar, Parp1, Pdcd1, Pdgfb, Pecam1, Pepd, Phex, Pigo, Plod3, Pms2, Pole, Postn, Ppara, Pparg, Ppfia3, Ppia,
Ppp1cb, Prkg1, Ptpn11, Puf60, Rac2, Rere, Rest, Rfxank, Ripk3, Ror2, Runx1, Scaf1, Scn11a, Shoc2, Siae, Slc2a10, Smad3, Sos1, Stat1, Stat3, Syn1, Tbc1d2b, Tbk1, Tbx21, Tcf4,
Tgfbr2, Tinf2, Tlr2, Tlr3, Tlr4, Tlr9, Tmem126b, Tnf, Tnfrsf11a, Tnfrsf11b, Tnfrsf8, Tnfsf11, Trem1, Trp53, Vcam1, Vdr, Vegfa, Vip, Vtn, Wac, Ywhaz, Zap70, Zfp469, Zfp862-ps

Disease: periodontal disease
A mouth disease that is relating to or affecting the structures surrounding and supporting the teeth.
Identifier: DOID:3388
Synonyms: disease of supporting structures of teeth; parodontoses; parodontosis; periodontal diseases; periodontium disorder; pyorrhea alveolaris
Parent terms: is a mouth disease
Child terms with annotated genes: Kindler syndrome (1); peri-implant disease (3); gingival disease (90); Papillon-Lefevre disease (1); periodontitis (121); Periodontal Cyst (3); Periapical Diseases (13); Tooth Loss (1); Periodontal Atrophy (24)
